tRNA wobble base 5-methoxycarbonylmethyl-2-thiouridinylation
Dictyostelium discoideum, Gene Ontology annotations

The process whereby a wobble base uridine residue in a tRNA is modified to 5-methoxycarbonylmethyl-2-thiouridine.

Identifier: GO:0002926
Synonyms: mcm5 modification; mcm5s2U34 biosynthesis; tRNA wobble base 5-methoxycarbonylmethyl-2-thiouridine biosynthesis
Parent terms: is a tRNA wobble uridine modification
Aspect: biological process
Evidence codes: IBA biological aspect of ancestor

Genes annotated directly (2):
- elp1 (IKI3 domain-containing protein): involved in, IBA
- elp3 (GCN5-related N-acetyltransferase): involved in, IBA
